Organism: Homo sapiens
Source: DisGeNET, all sources
Class: Disease or Syndrome

Score 0.1 to 0.3 (6):
- MECOM (MDS1 and EVI1 complex locus)
- HOXA11 (homeobox A11)
- MPL (MPL proto-oncogene, thrombopoietin receptor)
- BRAF (B-Raf proto-oncogene, serine/threonine kinase)
- MAP2K1 (mitogen-activated protein kinase kinase 1)
- PTPN11 (protein tyrosine phosphatase non-receptor type 11)

Score below 0.1, mostly text-mined (1):
- GP6 (glycoprotein VI platelet)

Disease: Amegakaryocytic thrombocytopenia
UMLS: C0398639
